posterior polymorphous corneal dystrophy 1
Mus musculus, Alliance of Genome Resources disease annotations

A posterior polymorphous corneal dystrophy that has material basis in autosomal dominant inheritance of mutation in the OVOL2 gene on chromosome 20p11.23.

Identifier: DOID:0110855
Synonyms: CHED1; corneal endothelial dystrophy 1; corneal endothelial dystrophy 1, autosomal dominant; hereditary polymorphous posterior corneal dystrophy; Maumenee corneal dystrophy; OVOL2-related condition
Parent terms: is a autosomal dominant disease; is a posterior polymorphous corneal dystrophy
Evidence codes: IEA electronic annotation

Associated genes (2):
- Ovol2 (ovo like zinc finger 2): implicated via orthology, IEA based on OVOL2 (Hsa)
- Vsx1 (visual system homeobox 1): implicated via orthology, IEA based on VSX1 (Hsa)
